RNA polymerase II, holoenzyme
Macaca mulatta, Gene Ontology annotations

A nuclear DNA-directed RNA polymerase complex containing an RNA polymerase II core enzyme as well as additional proteins and transcription factor complexes, that are capable of promoter recognition and transcription initiation from an RNA polymerase II promoter in vivo. These additional components may include general transcription factor complexes TFIIA, TFIID, TFIIE, TFIIF, or TFIIH, as well as Mediator, SWI/SNF, GCN5, or SRBs and confer the ability to recognize promoters.

Identifier: GO:0016591
Synonyms: DNA-directed RNA polymerase II, holoenzyme
Parent terms: is a nuclear DNA-directed RNA polymerase complex
Child terms with annotated genes: RNA polymerase II, core complex (13); transcription factor TFIID complex (35); transcription factor TFIIA complex (6); transcription factor TFIIE complex (2); transcription factor TFIIF complex (1); transcription factor TFIIH holo complex (10); Cdc73/Paf1 complex (7); transcription factor TFTC complex (14)
Aspect: cellular component
Evidence codes: IEA electronic annotation

Genes annotated directly (1):
- GTF2F2 (general transcription factor IIF subunit 2): part of, IEA

Further genes annotated to more specific terms (66):
GTF2E2, CCNH, GTF2H4, TAF1L, GTF2A1, POLR2A, GTF2H3, GTF2H2, TAF9, GTF2A2, SKIC8, GTF2B, TAF5, TAF8, ERCC3, TAF11, ERCC2, A0A1D5Q9P6, KAT2A, TAF2, POLR2C, A0A1D5RDF2, TAF7, CTR9, TAF12,
PEX2, TAF4B, POLR2G, POLR2E, TCEA1, TAF3, POLR2L, AK6, F7HPQ9, RTF1, TUFT1, TAF10, LEO1, TBP, TAF9B, GTF2A1L, POLR2I, TAF13, MNAT1, GTF2E1, CDC73, TAF1, MYZAP, POLR2F, SUPT3H,
POLR2H, PAF1, F7HPQ7, POLR2J, TBPL1, TAF5L, TAF6, POLR2D, GTF2H5, TAF6L, GTF2H1, TAF7L, TAF4, POLR2B, CDK7, TADA3
